Organism: Macaca mulatta
Source: Gene Ontology annotations
Aspect: molecular function
Evidence codes: IEA electronic annotation

Genes annotated directly (3):
- BLVRB (biliverdin reductase B): enables, IEA
- GAPDHS (glyceraldehyde-3-phosphate dehydrogenase, spermatogenic): enables, IEA
- NOS1 (nitric oxide synthase 1): enables, IEA

GO term: peptidyl-cysteine S-nitrosylase activity
Catalysis of the transfer of a nitric oxide (NO) group to a sulphur atom within a cysteine residue of a protein.
Identifier: GO:0035605
Synonyms: S-nitrosylase activity
Parent terms: is a transferase activity, transferring nitrogenous groups; is a catalytic activity, acting on a protein
